microRNA set: vesicle targeting, to, from or within Golgi (GO:0048199)
Species: Mus musculus
Database: miEAA, GO Annotations indirect mature

microRNAs (5):
mmu-miR-149-5p, mmu-miR-15a-5p, mmu-miR-223-3p, mmu-miR-30e-5p, mmu-miR-34b-5p
